Organism: Homo sapiens
Source: CellMarker 2.0
Tissue: Brain
Condition: Glioblastoma

Marker genes (8):
- TDO2 (tryptophan 2,3-dioxygenase): experiment (PMID 34917090)
- C7 (complement C7): experiment (PMID 34917090)
- DCN (decorin): experiment (PMID 34917090)
- ISLR (immunoglobulin superfamily containing leucine rich repeat): experiment (PMID 34917090)
- LUM (lumican): experiment (PMID 34917090)
- STRA6 (signaling receptor and transporter of retinol STRA6): experiment (PMID 34917090)
- COL1A1 (collagen type I alpha 1 chain): experiment (PMID 34917090)
- COL3A1 (collagen type III alpha 1 chain): experiment (PMID 34917090)

Cell type: Fibroblast, Brain, Glioblastoma
Cell Ontology: CL:0000057
Papers: Imaging of Glioblastoma Tumor-Associated Myeloid Cells Using Nanobodies Targeting Signal Regulatory Protein Alpha. Frontiers in immunology 2021 (PMID 34917090)
